Organism: Homo sapiens
Source: miEAA, miRPathDB GO Cellular component mature

microRNAs (3):
hsa-miR-100-5p, hsa-miR-4746-3p, hsa-miR-941

microRNA set: sodium:potassium-exchanging ATPase complex
